RKO_LARGE_INTESTINE
Homo sapiens, Harmonizome dataset CCLE Cell Line Proteomics

Colon Adenocarcinoma cell line (Cancer Cell Line Encyclopedia)

Link: https://depmap.org/portal/cell_line/RKO_LARGE_INTESTINE
Set type: cell line
Association: gene-cell line associations by differential expression of genes across cell lines
Measurement: protein expression by mass spectrometry

Genes (310):
AKR1C2, KAZN, PNPLA8, NFIB, AMPD3, IRF3, PCDH1, HOMEZ, LIMD2, ALKBH2, SEPTIN9, SPRY1, FSTL1, E2F4, PCGF5, JPH1, NBEAL1, FBXL12, CNST, PHYH, SERPINB8, PTPRK, RASSF2, LRP11, MBLAC2,
YARS2, YBX2, WWP1, ENAH, PEX12, MAGEC1, TAF3, ZNF121, TMEM219, NXN, RABGAP1L, CTDSPL, STOM, CPE, BLOC1S2, TXNRD2, CDC25C, HINT2, GBP2, SNAPC3, PTPN11, ATP23, NUMBL, MAD2L2, POLR1B,
PPP1R12C, ALAD, ACSF2, SNRPD2, TMEM97, FMNL3, NOL4L, TRIM33, ADGRL2, CLIC1, PTP4A1, EFNA1, ATAD3C, SDHAF4, MAGEC2, ADRM1, PKD2, PPP2R5A, USP15, RPS10P5, MLYCD, EIF2S2, TESC, RPS8, PRRT3,
GDF1, SLC27A1, DOCK8, PPM1H, CCNC, TSLIG3C, GARS1, SNX27, ARHGAP1, ADCY9, SF3A2, RNF149, NAALADL2, CNTN1, COPE, MBD6, SAE1, UNC13B, ARPC5L, ARHGAP27, NPC2, EFR3A, RELB, TMOD2, CPD,
TRIP10, KIF16B, VAPA, GPAM, SMU1, CHKA, CASC3, NSL1, RELL1, CMC4, HMGA1, AFF3, ZPR1, EPPK1, CEP170B, TAF8, LRRC42, SNAP25, DERL2, ADCY6, ARID4A, DDX24, ISOC2, DHRS2, ACTR1B,
ZMIZ2, TENT2, RPL11, CSDE1, RCCD1, CLDND1, FIG4, TPRN, SRSF4, FAM114A2, YEATS4, IL13RA2, SYNPO, XIAP, NOC4L, DIPK1A, KCTD21, R3HDM1, SNX4, INAVA, PAICS, PDE2A, FLNC, MIGA1, THOC2,
EDC4, PTPN13, CAST, IKZF4, FAM133B, SEPHS2, NTAQ1, AKAP9, ZNF3, NAA50, ATP5PO, SIAE, DNAJC1, SNRNP40, YWHAG, DCTN6, ZNF532, MEAF6, ELMO3, TMEM231, TTPAL, NUP210, DGCR6L, ATXN7L3, F11R,
LNPEP, KRT79, KLC1, CARHSP1, GATM, AP1M1, PCMTD1, HDAC8, MICAL2, OAS2, PSEN2, UQCR10, RPP30, MPP1, IDH1, FNBP1, DLG5, SDC2, CTNND2, TRAK2, OTUD3, MLX, COL3A1, CLTA, MED7,
FN3KRP, STK11IP, SAP18, GPN1, AFF4, SDF2, ABCA3, PRELID1, UBL7, COL4A1, ABCB4, RPS17, DHRS4L1, CDK12, NUS1P3, TXNL1, LRCH3, LRRC20, RHBDD3, SPP1, MCAM, MLLT10, SHROOM3, NUP62, L1CAM,
FIP1L1, CA8, SRFBP1, PSMA5, FERMT2, CYB5R2, SEC31A, F13A1, IBA57, NSFL1C, UVRAG, NPTXR, HSPB8, CBR1, TSC22D4, PGM2, CRIP1, NME1, KRT84, RNF213, MRPL39, PSME1, FAM234B, HGD, ANKS1B,
PSMB8, MANEA, DDX10, DNAJB11, SPARC, MORF4L1, MDC1, RNPEP, ELF2, KIF18A, UVSSA, EIF2S1, ARL8A, RAB3IL1, MRPL36, TWF2, DYSF, HSPA6, PRKD1, AFAP1L1, ARHGAP17, CAPZB, C17orf75, COTL1, SP110,
CAMK2G, PCCB, ACTG1, COPRS, HSD17B8, RCHY1, CHCHD7, CFI, SLIT2, SAFB, ALCAM, PDE8A, CFH, ALDH7A1, ARFGAP3, TCP11L1, CCNT2, NDUFB9, SNCA, GPATCH2, MFSD1, OPA3, HLA-B, IRF4, PPP2R2D,
TAPBP, PRRC1, SLC25A26, HSD17B7, RNF214, C3, MEA1, TERF2, NUP107, ACACA
